GO term: positive regulation of lysosomal membrane permeability
Species: Bos taurus
Database: Gene Ontology annotations
Description: Any process that increases the frequency, rate or extent of the passage or uptake of molecules by the lysosomal membrane.
Identifier: GO:0097214
Synonyms: positive regulation of lysosome membrane permeability
Parent terms: is a regulation of lysosomal membrane permeability; is a positive regulation of membrane permeability
Aspect: biological process
Evidence codes: IEA electronic annotation

Genes annotated directly (1):
- LAPTM5 (lysosomal protein transmembrane 5): involved in, IEA
